# muscle organ development

Organism: Mus musculus
Source: Gene Ontology annotations
Aspect: biological process
Evidence codes: IBA biological aspect of ancestor; IDA direct assay; IEA electronic annotation; IEP expression pattern; IGI genetic interaction; IMP mutant phenotype; IPI physical interaction; ISO sequence orthology; ISS sequence or structural similarity; NAS non-traceable author statement; TAS traceable author statement

The process whose specific outcome is the progression of the muscle over time, from its formation to the mature structure. The muscle is an organ consisting of a tissue made up of various elongated cells that are specialized to contract and thus to produce movement and mechanical work.

Genes annotated directly (34):
- Col6a1 (collagen, type VI, alpha 1): acts upstream of or within, IMP PMID:26945058
- Chkb (choline kinase beta): acts upstream of or within, IMP PMID:16371353
- Dtnbp1 (dystrobrevin binding protein 1): acts upstream of or within, TAS PMID:11316798
- Ky (kyphoscoliosis peptidase): acts upstream of or within, IMP PMID:11136708 | involved in, IBA
- Zbtb42 (zinc finger and BTB domain containing 42): involved in, ISS; IEA; ISO
- Myod1 (myogenic differentiation 1): acts upstream of or within, IDA PMID:15192231; IGI with Myf5 (results in development of vertebral axis musculature) PMID:15634692 | involved in, IEA
- Met (met proto-oncogene, receptor tyrosine kinase): acts upstream of or within, IGI with Pax3 (results in development of limb) PMID:15376315; IGI with Pax3 (results in development of diaphragm) PMID:15376315; IGI with Pax3 (results in development of eye skeletal muscle) PMID:15376315; IGI with Pax3 (results in development of deltoid) PMID:15376315; 9 more
- Nrg1 (neuregulin 1): acts upstream of or within, IMP PMID:12495620
- Chd2 (chromodomain helicase DNA binding protein 2): involved in, IMP PMID:22569126
- Large1 (LARGE xylosyl- and glucuronyltransferase 1): acts upstream of or within, IDA PMID:24722207
- Pax3 (paired box 3): acts upstream of or within, IMP (results in development of future arm mesenchyme) PMID:15132998
- Jph1 (junctophilin 1): acts upstream of or within, IMP PMID:12135771
- Scn8a (sodium channel, voltage-gated, type VIII, alpha): acts upstream of or within, IMP PMID:15170223
- Coprs (coordinator of PRMT5, differentiation stimulator): involved in, IMP PMID:22193545
- H1f5 (H1.5 linker histone, cluster member): acts upstream of or within, IPI with Msx1 PMID:15192231
- Trim72 (tripartite motif-containing 72): involved in, IMP PMID:19043407
- Lama5 (laminin, alpha 5): acts upstream of or within, IMP (results in development of midgut) PMID:12921739
- Msx1 (msh homeobox 1): acts upstream of or within, IPI with H1f5 PMID:15192231
- Etv1 (ets variant 1): acts upstream of or within, IMP PMID:10850491
- Mkx (mohawk homeobox): involved in, IEP PMID:16408284; IBA
- Vps13b (vacuolar protein sorting 13B): acts upstream of or within, IMP PMID:37573958
- Dmd (dystrophin, muscular dystrophy): acts upstream of or within, IMP PMID:14645204
- Chat (choline O-acetyltransferase): acts upstream of or within, IMP (results in development of diaphragm) PMID:12441053
- Tbx1 (T-box 1): acts upstream of or within, IMP (results in development of 1st branchial arch) PMID:15385444; IMP (results in development of 2nd branchial arch) PMID:15385444
- Des (desmin): acts upstream of or within, TAS PMID:7720554
- Asnsd1 (asparagine synthetase domain containing 1): acts upstream of or within, IMP PMID:32638637
- Mtss1 (MTSS I-BAR domain containing 1): involved in, NAS PMID:12482861
- Alx4 (aristaless-like homeobox 4): acts upstream of or within, IMP (results in development of pectoral girdle and thoracic body wall muscle) PMID:9374397
- Lmna (lamin A): involved in, ISS; ISO
- Myf5 (myogenic factor 5): acts upstream of or within, IGI with Myod1 (results in development of vertebral axis musculature) PMID:15634692; IGI with Myog PMID:8587605; IMP PMID:8587605 | involved in, IEA
- Tcf15 (transcription factor 15): acts upstream of or within, IMP (results in development of musculature) PMID:8955271
- Cryab (crystallin, alpha B): acts upstream of or within, IGI with Hspb2 (results in development of skeletal musculature) PMID:11687538
- Myog (myogenin): acts upstream of or within, IGI with Myf5 PMID:8587605 | involved in, IEA
- Fxr1 (FMR1 autosomal homolog 1): acts upstream of or within, IMP (results in development of skeletal musculature) PMID:15128702 | involved in, IMP PMID:30770808; IDA PMID:32328638; ISS; IEA; 1 more

Genes annotated directly: involved in, IEA (8):
- Fhl1 (four and a half LIM domains 1)
- Fhl4 (four and a half LIM domains 4)
- Hey1 (hairy/enhancer-of-split related with YRPW motif 1)
- Hey2 (hairy/enhancer-of-split related with YRPW motif 2)
- Heyl (hairy/enhancer-of-split related with YRPW motif-like)
- Myf6 (myogenic factor 6)
- Sgcb (sarcoglycan, beta (dystrophin-associated glycoprotein))
- Tgfb2 (transforming growth factor, beta 2)

Further genes annotated to more specific terms (245):
Flnb Myl6 Fzd2 Smad4 Fzd1 Rtl1 Hand1 Cav1 Epo Fer1l6 Cdon Hoxd10 Cops2 Tgfb1 Tpm1 Acta1 Mylk Wnt10b Svil Ppp3ca Fkrp Myoz2 Fos Mbnl1 Mettl8
Heg1 Xirp2 Myl2 Sox8 Hlx Eln Chd7 Adarb1 Prox1 Megf10 Ankrd33 Myh7 Nfatc3 Homer1 Arrdc2 Gpx1 Skil Foxl2 Hsd17b1 Tcf21 Sin3b Pkp2 Msc Klhl40 P2rx2
Hspa8 Ccm2l Kel Mettl21c Sirt6 Hoxd9 Naglu Notch1 Tnni3 Myoz1 Efemp2 Nf1 Actc1 Ly6e Sap30 Phox2b Mnx1 Rb1 Ppif Stra6 Myc Wt1 Vax1 Cntnap2 Vangl2
Foxh1 Hivep3 Mapk14 Eomes Ppp3cb Klk1b1 Fktn Maff Fkbp1a Zfp689 Epor S1pr1 Casq1 Med20 Cited2 Synb Rhoa Negr1 Rbpj Zfpm1 Wnt2 Vps54 Spg11 Tbx20 Vgll2
Mef2d Myl6b Srpk3 Mef2c Mymx Ctnnb1 Nupr1 Ccnt2 Smo Hmg20b Rcan1 Nr2f2 Zfpm2 Plagl1 Cdk5 Asb2 Pmp22 Lrp2 Vrk3 Shox2 Bmp2 Cacna1s Col3a1 Dll1 Tcap
Med1 Crhr2 Gsc Tnni1 Tgfbr1 Neurl1a Arid5b Vamp5 Pitx2 Bin3 Bmpr1a Nkx2-5 Dmrta2 Chrna1 Mybpc3 Mylpf Egr2 Ero1a Cflar Tnnt2 Myoz3 Tgfbr3 Smyd1 Mstn Snw1
Smtnl1 Foxc1 Mir143 Cntnap1 Nog Foxc2 Serp1 Ptcd2 B4galnt2 Gpcpd1 Myh14 Rxra Emd Lif Pax5 Stac3 Lemd2 Ep300 Popdc1 Chrnd Nphs1 Myom1 Ryr1 Ski Bmp10
Smad7 Angpt1 Gata4 Cntfr Gtf3c5 Ube4b Cntf Foxn2 Bcl2l13 Tnnc1 Ankrd1 Col11a1 Wnt3a Six4 Fgfr2 Egln1 Plec Eng Dll4 Nfix Cfl2 Ass1 Myl3 Pou4f1 Btg2
Mir145a Pitx1 Xk Mylk2 Col19a1 Myorg Isl1 Cav2 Atf3 Lmod3 Zbtb18 Klhl41 Selenon Ark2n Ednra Scx Ttn Ankrd2 Six1 Bcl9 Myh6 Bcl9l Scn11a Fgfrl1 Disp1
Hlf Abcc9 Foxp2 Ryr2 Lemd3 Myt1 Meox2 Klf5 Psma6 Gmppa Sox11 Dner Pax7 Myh15 Snhg15 Eef2 Dsp Foxp1 Egr1 Nr4a1

Identifier: GO:0007517
Parent terms: is a animal organ development; is a muscle structure development
Child terms with annotated genes: visceral muscle development (1); branchiomeric skeletal muscle development (3); muscle organ morphogenesis (95); skeletal muscle organ development (179)
